Cardiac Conduction (GO:0061337)
Homo sapiens, Enrichr library GO Biological Process 2026

Set type: genes annotated to a Gene Ontology biological process
Resource: http://www.geneontology.org/

Genes (47):
ABCC9, ACE, AKAP9, ANK2, BIN1, CACNA1C, CACNA1D, CACNA1G, CACNA2D1, CACNB2, CAMK2D, CAV1, CTNNA3, DSC2, DSG2, DSP, HCN1, HCN3, HCN4, ISL1, JUP, KCNA5, KCND3, KCNE1, KCNE2,
KCNE3, KCNE4, KCNE5, KCNH2, KCNH6, KCNJ2, KCNJ3, KCNJ5, KCNQ1, PKP2, SCN1B, SCN2B, SCN3B, SCN4B, SCN5A, SLC4A3, SLC9A1, SPTBN4, SRC, TMEM65, TRPM4, YWHAE
